# decreased brown fat cell lipid droplet size

Organism: Mus musculus
Source: Mouse Genome Informatics, Mammalian Phenotype annotations of single-gene genotypes

reduction in the size of the multiple small droplets of triglycerides found in brown adipocytes

Genes whose perturbation gives this phenotype (18):
- Acad8 (acyl-Coenzyme A dehydrogenase family, member 8): Acad8<m1Ytc>/Acad8<m1Ytc> PMID:21659959
- Acer1 (alkaline ceramidase 1): Acer1<tm1a(EUCOMM)Wtsi>/Acer1<tm1a(EUCOMM)Wtsi> PMID:27126290
- Acot11 (acyl-CoA thioesterase 11): Acot11<tm1Deco>/Acot11<tm1Deco> PMID:22427358
- Acot13 (acyl-CoA thioesterase 13): Acot13<tm1Deco>/Acot13<tm1Deco> PMID:24072708
- Adgra1 (adhesion G protein-coupled receptor A1): Adgra1<tm1.1Zgwg>/Adgra1<tm1.1Zgwg> PMID:33824276
- Cers6 (ceramide synthase 6): Cers6<tm1.1Arte>/Cers6<tm1.1Arte> PMID:25295788
- Crtc3 (CREB regulated transcription coactivator 3): Crtc3<tm1Mmy>/Crtc3<tm1Mmy> PMID:21164481
- Gpd2 (glycerol phosphate dehydrogenase 2, mitochondrial): Gpd2<tm1Tka>/Gpd2<tm1Tka> PMID:12960027
- Kl (klotho): Kl<kl>/Kl<kl> PMID:11095966
- Lclat1 (lysocardiolipin acyltransferase 1): Lclat1<tm1Yugs>/Lclat1<tm1Yugs> PMID:20674860
- Lpin1 (lipin 1): Lpin1<fld>/Lpin1<fld> PMID:11138012; Lpin1<fld-2J>/Lpin1<fld-2J> PMID:11138012
- Mark4 (MAP/microtubule affinity regulating kinase 4): Mark4<Gt(XG191)Byg>/Mark4<Gt(XG191)Byg> PMID:22992738
- Ncoa3 (nuclear receptor coactivator 3): Ncoa3<tm1Jxu>/Ncoa3<tm1Jxu> PMID:18957541
- Npr3 (natriuretic peptide receptor 3): Npr3<tm1Unc>/Npr3<tm1Unc> PMID:22307324
- Plin1 (perilipin 1): Plin1<tm1Chan>/Plin1<tm1Chan> PMID:11101849
- Plin3 (perilipin 3): Plin3<tm1.1Jbki>/Plin3<tm1.1Jbki> PMID:29440067
- Pparg (peroxisome proliferator activated receptor gamma): Pparg<tm1Yec>/Pparg<tm1Yec> PMID:15249658
- Prkg1 (protein kinase, cGMP-dependent, type I): Prkg1<tm1Hfm>/Prkg1<tm1Hfm> PMID:19952371

Identifier: MP:0009125
Synonyms: decreased brown adipocyte lipid droplet size; decreased brown lipocyte lipid droplet size; reduced brown adipocyte lipid droplet size; reduced brown fat cell lipid droplet size; reduced brown lipocyte lipid droplet size
Parent terms: is a abnormal brown fat cell lipid droplet size
